Organism: Caenorhabditis elegans
Source: WormEnrichr library GO Biological Process 2018
Set type: genes annotated to a Gene Ontology biological process

Genes (96):
- aak-2 (5'-AMP-activated protein kinase catalytic subunit alpha-2)
- air-2 (Aurora/IPL1-related protein kinase 2)
- akt-1 (Serine/threonine-protein kinase akt-1)
- akt-2 (Serine/threonine-protein kinase akt-2)
- B0218.5 (Protein kinase domain-containing protein)
- C05C12.1 (Protein kinase domain-containing protein)
- C08F8.6 (non-specific serine/threonine protein kinase)
- C09D4.3 (Protein kinase domain-containing protein)
- C14A4.13 (Protein kinase domain-containing protein)
- C27D8.1 (Protein kinase domain-containing protein)
- C28A5.6 (Protein kinase domain-containing protein)
- C34B2.3 (Protein kinase domain-containing protein)
- C38C3.4 (non-specific serine/threonine protein kinase)
- C49C8.1 (Protein kinase domain-containing protein)
- C50F4.10 (non-specific serine/threonine protein kinase)
- C55B7.10 (Protein kinase domain-containing protein)
- cdc-7 (non-specific serine/threonine protein kinase)
- csnk-1 (Casein kinase I gamma)
- D2024.1 (Protein kinase domain-containing protein)
- D2045.5 (non-specific serine/threonine protein kinase)
- daf-31 (N-alpha-acetyltransferase daf-31)
- dkf-1 (Serine/threonine-protein kinase dkf-1)
- dkf-2 (Serine/threonine-protein kinase dkf-2)
- E02H4.6 (non-specific serine/threonine protein kinase)
- F16B12.7 (Protein kinase domain-containing protein)
- F22H10.1 (non-specific serine/threonine protein kinase)
- F25F2.1 (Protein kinase domain-containing protein)
- F26A1.3 (non-specific serine/threonine protein kinase)
- F26A1.4 (non-specific serine/threonine protein kinase)
- F33D11.7 (Protein kinase domain-containing protein)
- F35C11.3 (Protein kinase domain-containing protein)
- F36H12.9 (Protein kinase domain-containing protein)
- F38E1.3 (Protein kinase domain-containing protein)
- F39F10.2 (non-specific serine/threonine protein kinase)
- F39F10.3 (non-specific serine/threonine protein kinase)
- F53C3.1 (Protein kinase domain-containing protein)
- F59A6.4 (Protein kinase domain-containing protein)
- gck-3 (Germinal center kinase 3)
- H05L14.1 (Protein kinase domain-containing protein)
- K04C1.5 (non-specific serine/threonine protein kinase)
- K06H7.8 (Putative serine/threonine-protein kinase K06H7.1)
- kin-3 (Casein kinase II subunit alpha)
- kin-35 (Protein kinase domain-containing protein)
- kin-4 (non-specific serine/threonine protein kinase)
- lit-1 (Serine/threonine kinase NLK)
- M03C11.1 (Protein kinase domain-containing protein)
- mak-1 (MAP kinase-activated protein kinase mak-1)
- mak-2 (MAP kinase-activated protein kinase mak-2)
- mbk-2 (Dual specificity tyrosine-phosphorylation-regulated kinase mbk-2)
- mnk-1 (MAP kinase-interacting serine/threonine-protein kinase mnk-1)
- mps-1 (MiRP K channel accessory Subunit)
- par-1 (Serine/threonine-protein kinase par-1)
- pdk-1 (3-phosphoinositide-dependent protein kinase 1)
- pek-1 (Eukaryotic translation initiation factor 2-alpha kinase pek-1)
- pkc-2 (Protein kinase C;Protein kinase C-like 2)
- pkn-1 (protein kinase C)
- pmk-1 (Mitogen-activated protein kinase pmk-1)
- prde-1 (piRNA biogenesis factor prde-1)
- R10D12.10 (Protein kinase domain-containing protein)
- R13H9.6 (Protein kinase domain-containing protein)
- sad-1 (Serine/threonine kinase SAD-1)
- sax-1 (Serine/threonine-protein kinase sax-1)
- sgk-1 (Serine/threonine-protein kinase sgk-1)
- spe-55 (Protein kinase domain-containing protein)
- T05A7.6 (Protein kinase domain-containing protein)
- T05C12.1 (Protein kinase domain-containing protein)
- T09B4.7 (pseudo)
- T11F8.4 (non-specific serine/threonine protein kinase)
- T15B12.2 (non-specific serine/threonine protein kinase)
- T19D12.5 (non-specific serine/threonine protein kinase)
- tpa-1 (Protein kinase C-like 1)
- ttbk-2.1 (non-specific serine/threonine protein kinase)
- ttbk-2.2 (non-specific serine/threonine protein kinase)
- unc-22 (Twitchin;non-specific serine/threonine protein kinase)
- unc-43 (Calcium/calmodulin-dependent protein kinase II association-domain domain-containing protein;Calcium/calmodulin-dependent protein kinase type II)
- vrk-1 (Serine/threonine-protein kinase VRK1)
- W03G9.5 (Protein kinase domain-containing protein)
- W04B5.5 (non-specific serine/threonine protein kinase)
- W06F12.3 (non-specific serine/threonine protein kinase)
- W09C3.1 (Protein kinase domain-containing protein)
- wts-1 (Serine/threonine-protein kinase WARTS homolog)
- Y39G8B.5 (Protein kinase domain-containing protein)
- Y39G8C.2 (Protein kinase domain-containing protein)
- Y47G6A.13 (non-specific serine/threonine protein kinase)
- Y65B4A.9 (Protein kinase domain-containing protein)
- Y69F12A.1 (Protein kinase domain-containing protein)
- Y71F9AL.2 (Protein kinase domain-containing protein)
- ZC373.3 (non-specific serine/threonine protein kinase)
- ZC581.2 (non-specific serine/threonine protein kinase)
- ZK354.2 (Protein kinase domain-containing protein)
- ZK354.6 (non-specific serine/threonine protein kinase)
- ZK507.1 (Putative serine/threonine-protein kinase ZK507.1)
- ZK507.3 (pseudo)
- ZK596.2 (non-specific serine/threonine protein kinase)
- ZK666.8 (non-specific serine/threonine protein kinase)
- zyg-1 (putative serine/threonine-protein kinase zyg-1)

Set: peptidyl-serine modification (GO:0018209)
